GO term: acetyl-CoA metabolic process
Species: Drosophila melanogaster
Database: Gene Ontology annotations
Description: The chemical reactions and pathways involving acetyl-CoA, a derivative of coenzyme A in which the sulfhydryl group is acetylated; it is a metabolite derived from several pathways (e.g. glycolysis, fatty acid oxidation, amino-acid catabolism) and is further metabolized by the tricarboxylic acid cycle. It is a key intermediate in lipid and terpenoid biosynthesis.
Identifier: GO:0006084
Synonyms: acetyl coenzyme A metabolic process; acetyl coenzyme A metabolism; acetyl-CoA metabolism
Parent terms: is a acyl-CoA metabolic process
Child terms with annotated genes: acetyl-CoA biosynthetic process (13); isopentenyl diphosphate biosynthetic process, mevalonate pathway (3)
Aspect: biological process
Evidence codes: IBA biological aspect of ancestor; IEA electronic annotation

Genes annotated directly (1):
- Hmgs (HMG Coenzyme A synthase): involved in, IEA; IBA

Further genes annotated to more specific terms (16):
- Acat1 (Acetyl-CoA acetyltransferase 1)
- CG3626 (uncharacterized protein)
- Mvd (Mevalonate diphosphate decarboxylase)
- AcCoAS (Acetyl Coenzyme A synthase)
- Mvk (Mevalonate kinase)
- Pmvk (Phosphomevalonate kinase)
- Pdhb (Pyruvate dehydrogenase E1 beta subunit)
- Dld
- Pdk (Pyruvate dehydrogenase kinase)
- muc (midline uncoordinated)
- Targ (Tarag)
- ATPCL (ATP citrate lyase)
- CG7024 (uncharacterized protein)
- Pdp (Pyruvate dehydrogenase phosphatase)
- Pdha (Pyruvate dehydrogenase E1 alpha subunit)
- DIP2 (DISCO Interacting Protein 2)
